acetyl-CoA biosynthesis from citrate
Homo sapiens, Biocyc, Enrichment Map gene sets

Identifier: PWY-5172

Genes (1):
ACLY
